microRNA set: renin secretion into blood stream (GO:0002001)
Species: Mus musculus
Database: miEAA, GO Annotations indirect mature

microRNAs (4):
- mmu-miR-15a-5p
- mmu-miR-181a-5p
- mmu-miR-301b-3p
- mmu-miR-362-5p
